# buccopharyngeal membrane

Organism: Mus musculus
Source: Alliance of Genome Resources curated wild-type expression
Aspect: anatomical structure

Genes expressed here (4):
- Cyp26c1 (cytochrome P450, family 26, subfamily c, polypeptide 1): (TS13, RNA in situ) PMID:12915310
- Nkx2-3 (NK2 homeobox 3): (TS13, RNA in situ) PMID:12141427
- Nkx2-5 (NK2 homeobox 5): (TS14, RNA in situ) PMID:12141427
- Pitx1 (paired-like homeodomain transcription factor 1): (TS13, RNA in situ) PMID:9226452

Further genes annotated to more specific terms (1):
Hs6st1

Identifier: EMAPA:16259
Parent terms: part of mouth-foregut junction
Child terms with annotated genes: buccopharyngeal membrane endoderm (2)
